Organism: Danio rerio
Source: Gene Ontology annotations
Aspect: molecular function
Evidence codes: ISS sequence or structural similarity

Genes annotated directly (1):
- pi4k2a (phosphatidylinositol 4-kinase type 2 alpha): enables, ISS

GO term: AP-3 adaptor complex binding
Binding to an AP-3 adaptor complex. The AP-3 adaptor complex is a heterotetrameric AP-type membrane coat adaptor complex that consists of beta3, delta, mu3 and sigma3 subunits and is found associated with endosomal membranes. In at least humans, the AP-3 complex can be heterogeneric due to the existence of multiple subunit isoforms encoded by different genes (beta3A and beta3B, mu3A and mu3B, and sigma3A and sigma3B).
Identifier: GO:0035651
Parent terms: is a protein-containing complex binding
